# DNDI1417777

Organism: Homo sapiens
Source: DGIdb

Targets (4):
- BAZ2B (bromodomain adjacent to zinc finger domain 2B): DTC
- KDM4A (lysine demethylase 4A): DTC
- EHMT2 (euchromatic histone lysine methyltransferase 2): DTC
- PLK1 (polo like kinase 1): DTC
